Organism: Homo sapiens
Source: Rat Genome Database disease ontology annotations
Evidence codes: IAGP association of genotype and phenotype

Genes annotated directly (1):
- CCNO (cyclin O): IAGP from ClinVar; IAGP from OMIM; IAGP from ClinVar PMID:24747639; 2 more

Disease: primary ciliary dyskinesia 29
A primary ciliary dyskinesia that is characterized by autosomal recessive inheritance with oligocilia and early childhood onset of recurrent respiratory infections, and has material basis in homozygous or compound heterozygous mutation in the CCNO gene on chromosome 5p15.
Identifier: DOID:0110600
Synonyms: CCNO-RELATED CONDITION; CILD29; primary ciliary dyskinesia 29, without situs inversus
Parent terms: is a primary ciliary dyskinesia
